Organism: Homo sapiens
Source: Harmonizome

PMC2989879__F2: ATM, CITED2, PTEN
  The RB tumour suppressor pathway in oxidative stress responses in the haematopoietic system (Pathway Figure Optical Character Recognition, )
PMC2783518__F1: GSK3A, LRP5, LRP6, MITF
  Wnt signaling and senescence: a tug of war in early neoplasia? (Pathway Figure Optical Character Recognition, )
PMC2718504__F5: APRT, CA1, MSC, NAPA, PGP, POR
  Predicted general metabolism and solute transport in T (Pathway Figure Optical Character Recognition, )
PMC2645860__F2: BCR, CBFB, EBP, NOTCH1, TRIB2
  Pathogenetic mechanisms of CCAAT enhancer binding protein alpha (C/EBPA) dysfunction (Pathway Figure Optical Character Recognition, )
PMC3188430__F7: ANK1, PDGFRB, PIK3R1, PTEN
  miR-486 is an important regulator of PTEN/AKT signaling in normal and dystrophic muscle (Pathway Figure Optical Character Recognition, )
PMC2737901__F1: COCH, EDA, GLA
  Putative biosynthetic pathway of PUFAs in Mortierella alpina 1S-4 (Pathway Figure Optical Character Recognition, )
PMC2651433__F2: NAMPT, NMNAT1, SIRT1
  A nuclear SIRT1 mechanism for delaying NAD-ATP depletion through inhibition of PARP-1 is presented (Pathway Figure Optical Character Recognition, )
PMC2753833__F4: APC, CDC6, CDK1
  Transition to endocycles in Drosophila (Pathway Figure Optical Character Recognition, )
PMC2713245__F1: GDF11, SMAD2, SMAD3, SMAD4, SMAD6, SMAD7
  Signal transduction through activin receptors (Pathway Figure Optical Character Recognition, )
PMC3073781__F6: BAX, MDM2, MYC
  Schematic overview of the MDM2 and p53 signalling pathway (Pathway Figure Optical Character Recognition, )
PMC3031870__F1: PDK1, PTEN, RHEB, TSC1, TSC2
  MTORC1 and mTORC2 signaling branches (Pathway Figure Optical Character Recognition, )
PMC1866211__F1: CUL1, CUL3, REN, SPOP
  Hedgehog signalling pathway (Pathway Figure Optical Character Recognition, )
PMC2814769__F5: APC, GSK3B, LRP5, LRP6
  Primary Cilium as a Complex Signaling Center (Pathway Figure Optical Character Recognition, )
PMC2844640__F3: BAX, SMAD4, SMAD7
  Role of Radiation-induced TGF-beta Signaling in Cancer Therapy (Pathway Figure Optical Character Recognition, )
PMC2713571__F1: CP, DDC, TH
  Proposed cuticle pigmentation and sclerotization metabolic pathway in T (Pathway Figure Optical Character Recognition, )
PMC2817017__F2: GAB2, GRB2, PTPN2
  RAS-RAF-MEK-ERK signaling pathway (Pathway Figure Optical Character Recognition, )
PMC2762009__F1: HRAS, NACA, PSD
  The Tripartite Glutamatergic Synapse in the Pathophysiology and Therapeutics of Mood Disorders (Pathway Figure Optical Character Recognition, )
PMC2442829__F1: MTOR, PDK1, PTEN, RHEB, TSC2
  Targeting the PI3K/Akt/mTOR pathway: effective combinations and clinical considerations (Pathway Figure Optical Character Recognition, )
PMC2915874__F3: EGFR, HBEGF, SRC
  ER-activated postreceptor mechanisms (Pathway Figure Optical Character Recognition, )
PMC3050610__F2: ARNT, MTOR, VHL
  HIF activation in cancer (Pathway Figure Optical Character Recognition, )
PMC3062054__F4: BCR, EGFR, KIT, PDK1
  Roles for Growth Factors in Cancer Progression (Pathway Figure Optical Character Recognition, )
PMC3149150__F2: ERBB4, FYN, NRG1
  Regulation of STEP phosphorylation (Pathway Figure Optical Character Recognition, )
PMC3148288__F1: ARF6, CD4, CSK, LCK
  ERM proteins are scaffolds for cAMP signaling pathways (Pathway Figure Optical Character Recognition, )
PMC2685661__F10: FOSB, SRF, TAP1
  NO/cGMP and calcium signaling in osteoblast mechanotransduction (Pathway Figure Optical Character Recognition, )
PMC2875805__F10: NCOR1, RXRA, SRC, VDR
  Cartoon illustrates genomic and nongenomic actions of VDR signaling in inhibition of human CYP7A1 gene transcription in human hepatocytes (Pathway Figure Optical Character Recognition, )
PMC2729687__F2: APC, CD28, CTLA4, FOXP3, PTPN22
  Immunological synapse or the interface between an antigen presenting cell and a T-cell (Pathway Figure Optical Character Recognition, )
PMC122866__F4: FAT1, FAT2, FAT3, FAT4
  The pathway of PUFA synthesis in C (Pathway Figure Optical Character Recognition, )
PMC3203699__F8: IRF3, IRF7, MAVS, TANK, TBK1, TRAF3
  TRAF3-mediated positive and negative regulation of IFN signaling (Pathway Figure Optical Character Recognition, )
PMC3206384__F1: CCN2, SP1, TNF
  Schematic diagram depicting the possible pathways in which NO modulates collagen type I gene expression to affect fibrosis (Pathway Figure Optical Character Recognition, )
PMC2938460__F1: BAD, BCL2, DIABLO
  Proposed signaling pathway by which all three PPAR isoforms exert anti-apoptotic actions via 14-3-3E upregulation (Pathway Figure Optical Character Recognition, )

Collection: PFOCR Pathway Figure Associations 2023
